microRNA set: response to auditory stimulus
Species: Mus musculus
Database: miEAA, miRPathDB GO Biological process mature

microRNAs (1):
mmu-miR-16-5p
